# hsa-miR-3174

Organism: Homo sapiens
Source: DIANA-TarBase v9

Targets supported by PAR-CLIP (401):
USP34, KANSL1, EI24, SECISBP2L, ZNF546, VTA1, ATP6V0D1, PRPF40A, COX14, H1-4, RAC1, MXI1, ZNF230, PA2G4, SLC38A2, MAP7D1, EAF1, CERS6, RBBP6, ERCC4, RTL8C, SAP18, CBLL1, RBAK, HUWE1,
ZNF431, ARID1B, BLTP2, EIF3J, VAPB, FBXW11, VKORC1L1, H2BC9, DVL2, ANAPC11, NUP98, RAC2, ABCA1, PALM2AKAP2, ATF7IP, WASL, MCC, RACGAP1, SALL1, KMT2C, SNRPA, MOB1A, CPT2, CHAC1, SBF2,
ZNF644, SUZ12, ZBTB22, ZNF148, SEPSECS, ZNF281, BTG3, GSK3A, BUD31, DCAF10, HSBP1, MIEF1, EXOC8, TP53INP1, PPRC1, NAP1L2, DDIAS, ALDH9A1, KNTC1, TBC1D12, TAF5L, TOMM5, NPAT, CPOX, CARMIL1,
SAMD1, IMPA1, NOLC1, CASK, AASDHPPT, ATP2A2, FUBP1, UBA3, JMY, ZNF66, XRCC2, FOXN2, NEK9, API5, CDCA3, UBE2E1, BTBD7, TMEM192, RNF141, ZNF146, UCK2, MCL1, RRAGA, NDUFA6, USP5,
HSPH1, MRPS7, RNF139, ZNF136, KRIT1, MAP3K2, GAPVD1, KPNB1, RGMB, RAB11FIP1, ANLN, ZNF257, ANKRD17, RFC1, TNFAIP3, CPNE1, PPP6C, KLHL15, MBTD1, PIGB, ZMAT3, CCT6A, FAF1, CEP350, H3C10,
TNRC6C, POU2F1, KMT2E, LARS1, EPG5, TCF7L2, ATAT1, NCAPD2, ZNF429, DHX36, CCDC117, PCBP2, NCOA3, KMT2D, OSBPL8, PITHD1, NFE2L2, COPB1, USP51, COX5B, CCNA2, LNX1, NHLRC2, BAMBI, TMEM185B,
PELO, JMJD1C, BRMS1L, CLTC, ZNF33A, EMSY, KPNA2, FUBP3, PIKFYVE, BCL11A, MDM2, PDZD8, TPR, RTN4IP1, ANKRD52, ELF1, CAMSAP2, ZFP30, LGR4, MRPL16, UBN2, ARMCX5-GPRASP2, ANKRD40, DDX42, ITM2B,
TMEM41B, MRPS18C, TIPRL, WDR26, SAV1, SPAG1, UBXN2B, SMNDC1, TBX5, NRDC, RC3H1, DICER1, IRS1, RSL1D1, PMF1, PRDX1, SSRP1, CYB5D1, WDR33, CDK17, BTF3, SNX2, FOXP1, RBM12B, YTHDC1,
XPO1, B4GALT6, GDF11, ZBTB5, STRN3, PRRC2A, BPTF, ORMDL1, GATA3, ZNF384, ZNF367, MED28, PSMA6, SKIL, CDK19, ADGRL2, MELK, NSD3, ZEB2, WEE1, DARS1, ZNF714, PPM1G, PPM1B, ZNF414,
UBE2T, CRK, MAP2K4, SETD5, NUP58, TMPO, STK4, TMBIM4, CDK4, SNAPC3, OAZ1, CDIPT, ZNF43, RNF168, HNRNPR, FBXO22, KARS1, MTERF3, MAP4K3, PIP4K2A, B4GALT2, GPRIN3, CFHR3, ARHGAP1, DNAL1,
SUN1, MED4, LNPEP, GTF3C4, H4C14, GRM4, CDYL2, YOD1, LOC128125822, ZNF669, ZNF93, CCNB1, TUBA1B, QARS1, SBNO1, ZNFX1, SH3GL2, METTL5, GRB2, ZNF708, TAGLN2, ZBTB20, PAFAH1B2, HMGCS1, TECR,
CSE1L, SESN1, LYRM2, SBDS, ARL2BP, INO80D, NOL4L, GALNT3, NRP2, CARS1, MSL1, UBE2G1, GTF2A2, LIMA1, ETV3, USP38, H4C13, SNX29, ARL5B, TNIP2, COQ6, CYTH1, HIRA, ARIH1, CNOT1,
GREM2, WAPL, GTF2H1, CMPK1, GTF2A1, ASH1L, KIF5B, ZNF284, CHIC1, PARP1, NDUFA7, PDZD2, DR1, BARHL1, PRPF8, IRF1, HMGXB4, MYO1D, ZNF681, SLC25A39, PTAR1, AGO3, TMED2, CHST15, RAB10,
CPEB4, HIPK1, MBD6, YTHDF3, FOXJ3, ARPP19, UHRF2, ZNF626, MSH6, CLSTN1, ZNF724, CDKL5, PROSER1, YWHAB, FBXO21, MOB1B, ZNF107, GNAS, TMEM87A, ARF3, ANKRD12, ZMYM5, STK38L, SNRPA1, PTER,
EEF1A1, ZNF460, CSDE1, KHSRP, ABCF2, F8, CS, MT-ND4, HS3ST3B1, KLHL28, ILF3, ZBTB38, ZNF253, AFF1, AAGAB, RBM27, SSX2IP, PRKDC, RBM26, RPS16, LRRC58, ZNF17, AKAP13, FOXN3, VEZF1,
TARDBP, LZIC, TRIB3, PCDH7, STXBP6, BMP2K, IDI1, FXR2, SLAIN1, ZNF562, FOXO1, PIAS1, MAP1B, PCYT1A, PCBP1, FKBP11, SHMT2, DYRK3, TRAF6, SMG1, DCK, USP9X, CCT8, MSI2, ZBTB10,
AKIRIN1
